Cell type: Fibro-adipogenic progenitor cell, Skeletal muscle
Species: Homo sapiens
Database: CellMarker 2.0
Papers: A Human Skeletal Muscle Atlas Identifies the Trajectories of Stem and Progenitor Cells across Development and from Human Pluripotent Stem Cells. Cell stem cell 2020 (PMID 32396864) | High-Dimensional Single-Cell Cartography Reveals Novel Skeletal Muscle-Resident Cell Populations. Molecular cell 2019 (PMID 30922843)
Tissue: Skeletal muscle
Condition: normal

Marker genes (4):
- DCN (decorin): experiment (PMID 30922843)
- LY6E (lymphocyte antigen 6 family member E): experiment (PMID 30922843)
- LY6S (lymphocyte antigen 6 family member S): experiment (PMID 30922843)
- PDGFRA (platelet derived growth factor receptor alpha): experiment (PMID 30922843)
